GO term: negative regulation of T-helper 2 cell cytokine production
Species: Canis lupus familiaris
Database: Gene Ontology annotations
Description: Any process that stops, prevents or reduces the frequency, rate or extent of T-helper 2 cell cytokine production.
Identifier: GO:2000552
Synonyms: negative regulation of Th2 cell cytokine production
Parent terms: is a negative regulation of T cell cytokine production; is a negative regulation of type 2 immune response; is a regulation of T-helper 2 cell cytokine production
Regulates: negatively regulates T-helper 2 cell cytokine production
Aspect: biological process
Evidence codes: IEA electronic annotation

Genes annotated directly (1):
- TBX21 (T-box transcription factor 21): involved in, IEA
